Organism: Homo sapiens
Source: miEAA, NPInter mature

microRNAs (29):
- hsa-miR-6884-5p
- hsa-miR-505-3p
- hsa-miR-485-3p
- hsa-miR-488-3p
- hsa-miR-548s
- hsa-miR-103a-2-5p
- hsa-miR-1972
- hsa-miR-708-3p
- hsa-miR-107
- hsa-miR-184
- hsa-miR-374b-3p
- hsa-miR-16-1-3p
- hsa-miR-577
- hsa-miR-545-3p
- hsa-miR-15a-3p
- hsa-miR-9-3p
- hsa-miR-497-3p
- hsa-miR-4316
- hsa-miR-124-3p
- hsa-miR-3188
- hsa-miR-1908-5p
- hsa-miR-600
- hsa-miR-4320
- hsa-miR-15b-3p
- hsa-miR-424-3p
- hsa-miR-106b-3p
- hsa-miR-195-3p
- hsa-miR-6838-5p
- hsa-miR-503-5p

microRNA set: ZBTB39
